# PMC1502529__F6

Organism: Homo sapiens
Source: Harmonizome dataset PFOCR Pathway Figure Associations 2024
Set type: pathway
Association: protein-pathway associations extracted from figures in published literature
Measurement: association by literature curation

Network modeling (Pathway Figure Optical Character Recognition, )

Genes (23):
- AXL (AXL receptor tyrosine kinase)
- CBL (Cbl proto-oncogene)
- CBLB (Cbl proto-oncogene B)
- EGFR (epidermal growth factor receptor)
- EPS15 (epidermal growth factor receptor pathway substrate 15)
- ERBB2 (erb-b2 receptor tyrosine kinase 2)
- FYN (FYN proto-oncogene, Src family tyrosine kinase)
- GIT2 (GIT ArfGAP 2)
- GRB2 (growth factor receptor bound protein 2)
- GSN (gelsolin)
- HGS (hepatocyte growth factor-regulated tyrosine kinase substrate)
- JUP (junction plakoglobin)
- PDCD6 (programmed cell death 6)
- PIK3R1 (phosphoinositide-3-kinase regulatory subunit 1)
- PIK3R2 (phosphoinositide-3-kinase regulatory subunit 2)
- PLCG1 (phospholipase C gamma 1)
- PTK2 (protein tyrosine kinase 2)
- PTPN11 (protein tyrosine phosphatase non-receptor type 11)
- PXN (paxillin)
- SHC1 (SHC adaptor protein 1)
- SOS1 (SOS Ras/Rac guanine nucleotide exchange factor 1)
- STAM (signal transducing adaptor molecule)
- VAV2 (vav guanine nucleotide exchange factor 2)

Study: PMC1502529
Link: https://pfocr.wikipathways.org/figures/PMC1502529__F6.html
